Disease: autosomal dominant intellectual developmental disorder 77
Species: Rattus norvegicus
Database: Alliance of Genome Resources disease annotations
Description: An autosomal dominant intellectual developmental disorder that is characterized by global developmental delay that leads to mild to moderate intellectual disability and that has material basis in heterozygous mutation in the LRRC7 gene on chromosome 1q31.1.
Identifier: DOID:0081469
Synonyms: INTELLECTUAL DEVELOPMENTAL DISORDER, AUTOSOMAL DOMINANT 77
Parent terms: is a autosomal dominant intellectual developmental disorder
Evidence codes: IEA electronic annotation

Associated genes (1):
- Lrrc7 (leucine rich repeat containing 7): implicated via orthology, IEA based on LRRC7 (Hsa)
